Organism: Homo sapiens
Source: Harmonizome dataset HPO Gene-Disease Associations
Set type: phenotype
Association: gene-phenotype associations by mapping disease genes to disease phenotypes
Measurement: association by data aggregation

Genes (8):
- HEXB (hexosaminidase subunit beta)
- GM2A (ganglioside GM2 activator)
- MCOLN1 (mucolipin TRP cation channel 1)
- PSAP (prosaposin)
- GNPTG (N-acetylglucosamine-1-phosphate transferase subunit gamma)
- GNPTAB (N-acetylglucosamine-1-phosphate transferase subunits alpha and beta)
- GBA1 (glucosylceramidase beta 1)
- HEXA (hexosaminidase subunit alpha)

Gene set: abnormality of liposaccharide metabolism
An abnormality of liposaccharide metabolism. (Human Phenotype Ontology, HP_0010968)
Link: http://compbio.charite.de/hpoweb/showterm?id=HP:0010968
